# Atypical pulmonary carcinoid tumor

Organism: Homo sapiens
Source: Human Phenotype Ontology gene annotations

Genes with this phenotype in their diseases (2):
- SDHD (succinate dehydrogenase complex subunit D): Carcinoid syndrome (ORPHA:100093, very rare)
- ATRX (ATRX chromatin remodeler): Neuroendocrine tumor of stomach (ORPHA:100075, occasional)

Identifier: HP:0030446
Synonyms: Atypical pulmonary carcinoid tumour
Parent terms: is a Pulmonary carcinoid tumor
